Organism: Homo sapiens
Source: Human Protein Atlas

Genes (2):
- IL1A (interleukin 1 alpha)
- IL1B (interleukin 1 beta)

Gene class: Pyrogen
